CSF1R-related brain malformation and osteopetrosis
Homo sapiens, Alliance of Genome Resources disease annotations

A neuroaxonal dystrophy that has material basis in heterozygous mutations in CSF1R and causes adult-onset leukoencephalopathy with axonal spheroids and pigmented glia, characterized by progressive cognitive and motor impairment and seizures in the fourth to fifth decade of life.

Identifier: DOID:0070343
Synonyms: infantile osteopetrosis and neuronal storage disease; osteopetrosis and infantile neuroaxonal dystrophy; osteoporosis and infantile neuroaxonal dystrophy; prenatal axonal dystrophy and osteopetrosis
Parent terms: is a osteopetrosis; is a neuroaxonal dystrophy
Evidence codes: IEA electronic annotation

Associated genes (1):
- CSF1R (colony stimulating factor 1 receptor): implicated via orthology, IEA based on csf1ra (Dre)
